Disease: Intercritical gout
Species: Homo sapiens
Database: DisGeNET, all sources
UMLS: C1281373
Class: Disease or Syndrome

Score below 0.1, mostly text-mined (6):
- SIRT1 (sirtuin 1)
- IL22 (interleukin 22)
- RMDN1 (regulator of microtubule dynamics 1)
- RMDN3 (regulator of microtubule dynamics 3)
- SYBU (syntabulin)
- RMDN2 (regulator of microtubule dynamics 2)
